Organism: Homo sapiens
Source: Harmonizome dataset GeneRIF Biological Term Annotations
Set type: biological term
Association: gene-biological term associations from literature-supported statements describing functions of genes
Measurement: association by literature curation

Genes (69):
- ACKR1 (atypical chemokine receptor 1 (Duffy blood group))
- ADRB2 (adrenoceptor beta 2)
- AGT (angiotensinogen)
- AQP3 (aquaporin 3 (Gill blood group))
- BSG (basigin (Ok blood group))
- C5AR1 (complement C5a receptor 1)
- CD28 (CD28 molecule)
- CD36 (CD36 molecule (CD36 blood group))
- CD4 (CD4 molecule)
- CD69 (CD69 molecule)
- CD81 (CD81 molecule)
- CD86 (CD86 molecule)
- CDKN1A (cyclin dependent kinase inhibitor 1A)
- CDKN2A (cyclin dependent kinase inhibitor 2A)
- CR1 (complement C3b/C4b receptor 1 (Knops blood group))
- CRP (C-reactive protein)
- CYP1A2 (cytochrome P450 family 1 subfamily A member 2)
- DHFR (dihydrofolate reductase)
- DUT (deoxyuridine triphosphatase)
- ENG (endoglin)
- EPB41 (erythrocyte membrane protein band 4.1)
- FABP1 (fatty acid binding protein 1)
- FCER2 (Fc epsilon receptor II)
- FCGR2A (Fc gamma receptor IIa)
- FCMR (Fc mu receptor)
- FCRL4 (Fc receptor like 4)
- FOXP3 (forkhead box P3)
- G6PD (glucose-6-phosphate dehydrogenase)
- GNAS (GNAS complex locus)
- GYPC (glycophorin C (Gerbich blood group))
- GZMB (granzyme B)
- HAMP (hepcidin antimicrobial peptide)
- HBB (hemoglobin subunit beta)
- HBE1 (hemoglobin subunit epsilon 1)
- HGF (hepatocyte growth factor)
- HLA-DRB1 (major histocompatibility complex, class II, DR beta 1)
- HPRT1 (hypoxanthine phosphoribosyltransferase 1)
- HS3ST3A1 (heparan sulfate-glucosamine 3-sulfotransferase 3A1)
- HS3ST3B1 (heparan sulfate-glucosamine 3-sulfotransferase 3B1)
- ICAM1 (intercellular adhesion molecule 1)
- IFNG (interferon gamma)
- IL10 (interleukin 10)
- IL18 (interleukin 18)
- IL1B (interleukin 1 beta)
- IL1RN (interleukin 1 receptor antagonist)
- IL2 (interleukin 2)
- IL21 (interleukin 21)
- IL2RA (interleukin 2 receptor subunit alpha)
- MBL2 (mannose binding lectin 2)
- MET (MET proto-oncogene, receptor tyrosine kinase)
- MIF-AS1 (MIF antisense RNA 1)
- MMP1 (matrix metallopeptidase 1)
- MMP3 (matrix metallopeptidase 3)
- MMP9 (matrix metallopeptidase 9)
- NCF1 (neutrophil cytosolic factor 1)
- NOS2 (nitric oxide synthase 2)
- PDE2A (phosphodiesterase 2A)
- PF4 (platelet factor 4)
- PROCR (protein C receptor)
- SCARB1 (scavenger receptor class B member 1)
- SELP (selectin P)
- SLC29A1 (solute carrier family 29 member 1 (Augustine blood group))
- SLC4A1 (solute carrier family 4 member 1 (Diego blood group))
- SPP1 (secreted phosphoprotein 1)
- SPTA1 (spectrin alpha, erythrocytic 1)
- STAT6 (signal transducer and activator of transcription 6)
- TNF (tumor necrosis factor)
- TPT1 (tumor protein, translationally-controlled 1)
- VWF (von Willebrand factor)

Set: plasmodium
